ABCA2
Homo sapiens, miEAA, NPInter mature

microRNAs (15):
- hsa-miR-147b-3p
- hsa-miR-1538
- hsa-miR-210-3p
- hsa-miR-2114-3p
- hsa-miR-3183
- hsa-miR-3199
- hsa-miR-320a-3p
- hsa-miR-320b
- hsa-miR-320c
- hsa-miR-320d
- hsa-miR-320e
- hsa-miR-495-3p
- hsa-miR-5688
- hsa-miR-570-3p
- hsa-miR-877-3p
